GO term: cell adhesion mediator activity
Species: Homo sapiens
Database: Gene Ontology annotations
Description: The binding by a cell-adhesion protein on a cell surface to an adhesion molecule on another cell surface or an external substrate, to mediate adhesion of the cell to the external substrate or to another cell.
Identifier: GO:0098631
Synonyms: cell adhesion molecule; protein binding involved in cell adhesion
Parent terms: is a cell adhesion molecule binding
Child terms with annotated genes: cell adhesion receptor activity (9); laminin receptor activity (4); cell-cell adhesion mediator activity (66); cell-matrix adhesion mediator activity (11)
Aspect: molecular function
Evidence codes: IBA biological aspect of ancestor; IDA direct assay; IEA electronic annotation; IMP mutant phenotype; ISS sequence or structural similarity; NAS non-traceable author statement

Genes annotated directly (13):
- CDH1 (cadherin 1): enables, IDA PMID:11976333
- CNTN2 (contactin 2): enables, IEA
- HMCN1 (hemicentin 1): enables, IBA
- MIP (major intrinsic protein of lens fiber): enables, IDA PMID:24120416
- NECTIN1 (nectin cell adhesion molecule 1): enables, IDA (part of homophilic cell-cell adhesion; occurs in plasma membrane) PMID:21325282; IBA; IEA
- NECTIN3 (nectin cell adhesion molecule 3): enables, ISS; IBA; IEA
- NECTIN4 (nectin cell adhesion molecule 4): enables, IBA
- NINJ1 (ninjurin 1): enables, IDA PMID:33028854; IEA
- NLGN2 (neuroligin 2): enables, IEA
- NLGN4X (neuroligin 4 X-linked): enables, IMP PMID:37865312
- PVR (PVR cell adhesion molecule): enables, IBA
- TMIGD1 (transmembrane and immunoglobulin domain containing 1): enables, IEA
- VCAM1 (vascular cell adhesion molecule 1): enables, IDA (part of inflammatory response) PMID:22970700; IBA

Genes annotated directly: enables, ISS (4):
NLGN4Y, NLGN1, NLGN3, ADGRL3

Complexes and other annotated entities (1):
- BCAR1-CRK-SH2D3C, focal adhesion regulator complex: enables, NAS PMID:37762480

Further genes annotated to more specific terms (87):
NPTN IGSF9 BCAM CNTN4 DAG1 CLDN3 RAB10 CNTN6 CLSTN2 ITGA10 NFASC ANXA1 CDH5 DSCAM PALLD PPP1CA CNTN5 ITGB1 TRIM29 ITGA2B EMILIN1 LRRC4C SIRPA DSC2 RPSA
PDLIM5 PAK4 MYPN CD209 RPSA2 S100A11 ROBO4 CLDN6 MADCAM1 CD200 GLDN ITGAL EMB BAIAP2 PLAUR CLDN19 PKP3 NEXN DSCAML1 ANXA2 SVEP1 CLSTN1 PLXNB3 BSG VTN
KRT18 IZUMO1 NTNG1 CLSTN3 ITGA2 CNN3 JAM3 NTNG2 ITGAM ITGB3 NRCAM CDC42EP1 LRRC4B ITGA11 DSP CTNND1 JUP ITGA9 ITGAD CD47 EPCAM STXBP6 BAIAP2L1 ITGAX ITGB2
TMOD3 LRRC4 DSG2 CLDN9 CXADR CNTN1 PKP2 NINJ2 ESAM PDLIM1 ITGA1 ROBO3
